# POU5F1 26923725 Chip-Seq MESODERM Mouse

Organism: Mus musculus
Source: Enrichr library ChEA 2022
Set type: target genes near binding peaks of a transcription factor in ChIP experiments
Resource: https://maayanlab.cloud/chea3/

Genes (406):
Aacs, Abca13, Abt1, Acrbp, Actrt2, Adam12, Adamtsl2, Adcy2, Adk, Ado, Agmat, Akap7, Aldh1b1, Allc, Alpk1, Anapc7, Ankrd44, Ano5, Appl2, Aqp9, Arfgap1, Arhgap18, Arhgef12, Armc1, Dok1,
Ascl1, Atf7ip, Atp13a1, Atp6v1b2, Auts2, B4galt5, Bcar3, Bcor, Brd7, C8b, Cacng2, Carns1, Cbln4, Ccdc158, Ccdc54, Ccdc57, Ccdc83, Ccr5, Cd83, Cdh11, Cdh2, Cdh20, Cdk15, Cdk5r1, Celf2,
Cggbp1, Chchd3, Chd2, Chd6, Chd7, Chmp4b, Chmp4c, Cilp, Clcc1, Cldn23, Clec18a, Clstn2, Clvs1, Cnnm1, Cnot6l, Cntnap4, Coch, Col24a1, Commd2, Commd9, Corin, Crb2, Creb5, Crispld2, Csmd1,
Ctnnd2, Cul3, Cxadr, Cxcl12, Cyb5b, Cyp26a1, Cyp4x1, Dazl, Ddb2, Ddo, Dennd2a, Dgat1, Dgkg, Dhx35, Dhx36, Disc1, Dmxl1, Dnajb5, Dnajb8, Dnmt3b, Dpp10, Dscam, Dynlrb2, Dyrk2, Ebf1,
Edn2, Eea1, Eef2k, Ehf, Eif5a2, Enho, Ep400, Eral1, Etv5, Fam43a, Fam53b, Far1, Fbxl14, Fbxo36, Fgd5, Fnbp4, Fntb, Foxa2, Frem2, Frs2, Fry, Fshb, Galnt1, Galnt9, Gap43,
Gapvd1, Gas1, Gjb2, Glrx3, Glt1d1, Golga4, Gpr135, Gpr139, Gpr183, Grin1, Grm4, Grpel1, Gtf3c1, Gtpbp4, Haao, Hapln1, Heatr3, Higd2a, Hipk4, Hivep3, Hmgn3, Hook1, Hpcal1, Hrh4, Hsd17b3,
Hsfy2, Htr5a, Ift70b, Igfbp2, Igfbp3, Il12b, Il33, Ilf3, Immp2l, Ino80, Inpp4b, Insm1, Ipo9, Jarid2, Kbtbd8, Kcng1, Kcnj16, Kcnq4, Kctd1, Kif11, Kif26b, Kif27, Klk7, Krt31, Lamc3,
Lcor, Lect2, Lgi1, Lhfpl2, Lhx5, Lingo1, Lmnb1, Lmx1b, Lrfn2, Lrrk1, Lrrtm1, Ly86, Macrod1, Maea, Maf, Man1c1, Map1lc3a, Map2k7, Marcks, Mark1, Mc2r, Mcph1, Mctp2, Med13l, Mef2c,
Meis2, Hgf, Mgll, Mgmt, Micall2, Mon1b, Mphosph6, Mrpl13, Msi2, Mtmr3, Mttp, Mtx2, Mycn, Myo9a, Myom2, Naa25, Nanog, Nav2, Neb, Nfat5, Noxa1, Nps, Nr2f1, Nr4a1, Nrn1,
Nrp2, Ntm, Ntrk3, Nup160, Nxph1, Nxph4, Oc90, Oca2, Opcml, Oprm1, Osgin1, Oxgr1, Panx3, Papss1, Parm1, Parp11, Pbx1, Pbx3, Pcdh1, Pcp4, Phf21b, Pik3ap1, Pik3r3, Piwil2, Pkd2l1,
Plac8l1, Pld6, Plek2, Pm20d1, Pmaip1, Pmepa1, Podn, Ppil1, Ppp1r12a, Ppp2r1b, Ppp2r5c, Prickle1, Prkab1, Prkcb, Prlh, Prune2, Psd3, Psma3, Ptk7, Ptprg, Ptprn2, Purb, Purg, Pxt1, Raf1,
Ralgapa2, Raly, Ranbp1, Rapgef6, Rasgef1b, Rdh10, Rerg, Rgs7, Rin3, Rnf13, Rnf144b, Rnf150, Rnf19b, Rnf39, Ror1, Rplp1, Rps24, Rps6ka4, Rreb1, Rybp, Sall1, Satb1, Scn10a, Sdk1, Sec14l1,
Sec61b, Sell, Sema3f, Sema4d, Sema6a, Sema6d, Serinc2, Sertad2, Setd5, Sp5, Sgce, Sgms2, Sh2d4a, Sh2d4b, Sh3rf3, Sik2, Skap1, Slc19a3, Slc25a26, Slc35f1, Slc44a5, Slc4a8, Slc5a10, Slc6a9, Slc7a6os,
Slc9a9, Slco3a1, Smpd1, Snx14, Sorbs3, Sox2, Sox30, Sox4, Sox9, Sp1, Sp140, Spint4, Sqle, Srd5a2, Srp9, St6gal1, Stag1, Stmn2, Synpr, Tas1r2, Tbc1d1, Tbc1d16, Tbl1xr1, Tcf7l1, Tcof1,
Tecrl, Tectb, Tesc, Tet2, Tex15, Thbs2, Thrb, Thsd4, Thumpd3, Tiam1, Tiam2, Timm22, Tktl2, Tle4, Tln2, Tlr4, Tm2d1, Tmem120a, Tmem132c, Tmem132d, Tmem161b, Tmem233, Tmpo, Tnni3k, Tox,
Tpst2, Trh, Trib1, Trim24, Trim32, Trmt61a, Trpc7, Trub2, Tsn, Ttc32, Ttc8, Ttll7, Ttn, Ube2e3, Ubxn8, Unc5cl, Usp6nl, Vti1a, Wipf2, Wscd2, Wwc2, Wwox, Xylt1, Ypel2, Zbtb8b,
Zeb2, Zfhx4, Zfp14, Zfpm1, Zic4, Zpbp2

Study: PMID:26923725
